Organism: Homo sapiens
Source: Enrichr library Rare Diseases GeneRIF ARCHS4 Predictions
Set type: genes associated with a disease
Resource: https://www.ncbi.nlm.nih.gov/gene/about-generif

Genes (200):
ARHGAP35, PRRC2A, USP7, NONO, HNRNPK, LMNB1, SMG5, DYNC1H1, PARP1, ASPM, CPSF7, ZC3H7B, HNRNPU, SMARCC1, HNRNPD, ACIN1, GANAB, KIF1A, CDCA8, INCENP, TUBB, ATXN7L3, HIRA, SNRNP200, TOP2A,
SYNGAP1, HJURP, EHMT2, CDC20, USP22, SMC4, PLCG1, PTPN11, LMNB2, CAPRIN1, DEPDC1, ZBTB12, KIFC1, FUS, RAVER1, GNB1, GTF2I, PTMS, SSRP1, XPO1, HNRNPA0, HDGF, FAM131B, UBTF, LRIG1,
FBXL19, ARF3, KIF20A, LRRN1, DHX9, SPAG5, ATXN2L, ILF3, FAM168B, USP5, PSRC1, VARS1, SFPQ, SMARCD1, ATN1, AARS1, FADS2, HNRNPA2B1, CHD4, KIF23, PPP3R1, PLK1, PRRC2B, TMPO, IPO7,
POM121, EP400, KPNB1, DYNLL2, DCTN1, CDCA2, BAG6, PDZD4, STRN4, ZMYM3, HCFC1, XRCC5, PRPF8, EIF4G1, NSD2, NUSAP1, NACC1, KLC2, ARHGAP11A, GNL1, DAZAP1, LSM14B, NRXN2, UBA1, KIF3C,
KDM5C, CARM1, NOP9, AGAP1, UPF1, UBQLN4, PRC1, GTF3C1, CALM3, MARCKSL1, SENP3, AURKB, KIF15, YBX1, NCAPG, NUP205, NELFB, GATAD2A, SCAF1, PTPRS, NLGN2, LARP1, MKI67, EEF2, TRRAP,
PRPF19, MEGF8, NCAPD2, TPX2, ADGRL1, PCDHGC3, NCAPH, HNRNPA1, FAM168A, MCM4, UBFD1, GABBR1, AP2B1, FSCN1, MLLT1, U2AF2, AP3D1, IPO5, KHDRBS1, HUWE1, CCAR2, TNPO2, HNRNPUL2, CKAP5, TCF20,
CIT, PAICS, CLIP2, XPO7, SBF1, HNRNPA3, GPRC5B, SPINDOC, NUP153, SPTAN1, PRKDC, BUB1B, H2AX, MTSS2, NCAPG2, CNOT1, PRR12, HNRNPUL1, ABL1, GCN1, KIF11, KHSRP, TTK, CACNG7, FOXM1,
TAF15, EIF3B, LLGL1, KDM1A, CAD, SMPD4, CHERP, SREBF2, BUB1, DEPDC1B, GTF2IP4, RACGAP1, RANGAP1, TCF3, KPNA2, RCC2, HNRNPL, CCNF, TRIM28, KIF4A, CADM4, HTT, KIF2C, MTCL2, YWHAG

Set: Ganglioglioma
